neutral amino acid transport
Saccharomyces cerevisiae S288C, Gene Ontology annotations

The directed movement of neutral amino acids, amino acids with no net charge, into, out of or within a cell, or between cells, by means of some agent such as a transporter or pore.

Identifier: GO:0015804
Parent terms: is a amino acid transport
Child terms with annotated genes: beta-alanine transport (1); L-glutamine transport (3); L-cystine transport (1); glycine transport (3); L-leucine transport (1); proline transport (4); threonine transport (3); serine transport (6); neutral amino acid transmembrane export from vacuole (1); L-cysteine transport (2)
Aspect: biological process
Evidence codes: IDA direct assay; IEA electronic annotation

Genes annotated directly (2):
- AVT4 (Avt4p): involved in, IEA
- PUT4 (proline permease PUT4): involved in, IDA PMID:10654085

Further genes annotated to more specific terms (20):
- AGP1 (amino acid transporter AGP1)
- AQR1 (Aqr1p)
- AVT1 (Avt1p)
- AVT3 (Avt3p)
- AVT5 (amino acid transporter)
- AVT6 (aspartate/glutamate transporter)
- AVT7 (Avt7p)
- BAP2 (branched-chain amino acid permease BAP2)
- ERS1 (cystinosin-like protein ERS1)
- FSF1 (Fsf1p)
- GAP1 (amino acid permease GAP1)
- GNP1 (glutamine permease GNP1)
- HEM25 (Hem25p)
- MUP1 (Mup1p)
- NPR2 (nitrogen permease regulating protein NPR2)
- QDR2 (cation transporter)
- QDR3 (Qdr3p)
- YCT1 (Yct1p)
- YMC1 (organic acid transporter)
- YMC2 (organic acid transporter)
